# Renal tubular defect

Organism: Homo sapiens
Source: Enrichr library DisGeNET
Set type: genes associated with a disease
Resource: https://www.disgenet.org

Genes (21):
ATP7B COA5 COA7 COA8 COX10 COX14 COX20 COX6B1 CTNS EIF2AK3 FASTKD2 KYNU MT-TN MT-TS1 PET100 PEX19 PHEX SCO1 SLC2A2 SLC34A3 TACO1
